# Fibroblast, Breast

Organism: Mus musculus
Source: CellMarker 2.0
Tissue: Breast
Condition: normal

Marker genes (17):
- Col3a1 (collagen, type III, alpha 1): experiment (PMID 33378681)
- Pdpn (podoplanin): experiment (PMID 34016130)
- Itga6 (integrin alpha 6): experiment (PMID 34016130)
- αSMA: experiment (PMID 34016130)
- Ly76 (lymphocyte antigen 76): experiment (PMID 34016130)
- Col1a1 (collagen, type I, alpha 1): experiment (PMID 33378681)
- PDGFRβ: experiment (PMID 34016130)
- PDGFRα: experiment (PMID 34016130)
- Cd24a (CD24a antigen): experiment (PMID 34016130)
- Col1a2 (collagen, type I, alpha 2): experiment (PMID 33378681)
- Dpp4 (dipeptidylpeptidase 4): experiment (PMID 34016130)
- FAPα: experiment (PMID 34016130)
- Ptprc (protein tyrosine phosphatase receptor type C): experiment (PMID 34016130)
- Pecam1 (platelet/endothelial cell adhesion molecule 1): experiment (PMID 34016130)
- Epcam (epithelial cell adhesion molecule): experiment (PMID 34016130)
- Lyve1 (lymphatic vessel endothelial hyaluronan receptor 1): experiment (PMID 34016130)
- Fn1 (fibronectin 1): experiment (PMID 33378681)

Cell Ontology: CL:0000057
Papers: Aging-Associated Alterations in Mammary Epithelia and Stroma Revealed by Single-Cell RNA Sequencing. Cell reports 2020 (PMID 33378681) | Deciphering the temporal heterogeneity of cancer-associated fibroblast subpopulations in breast cancer. Journal of experimental & clinical cancer research : CR 2021 (PMID 34016130)
